ciliary base
Bos taurus, Gene Ontology annotations

Area of the cilium (also called flagellum) where the basal body and the axoneme are anchored to the plasma membrane. The ciliary base encompasses the distal part of the basal body, transition fibers and transition zone and is structurally and functionally very distinct from the rest of the cilium. In this area proteins are sorted and filtered before entering the cilium, and many ciliary proteins localize specifically to this area.

Identifier: GO:0097546
Synonyms: cilial base; cilium base; flagellar base; flagellum base
Parent terms: is a cellular anatomical structure; part of cilium
Aspect: cellular component
Evidence codes: IBA biological aspect of ancestor; IEA electronic annotation; ISS sequence or structural similarity

Genes annotated directly (9):
- CEP126 (centrosomal protein 126): is active in, IBA | located in, IEA
- CIBAR1 (CBY1 interacting BAR domain containing 1): located in, ISS
- DYNC2I1 (dynein 2 intermediate chain 1): colocalizes with, IEA
- FANK1 (fibronectin type III and ankyrin repeat domains 1): is active in, IEA
- IFT20 (intraflagellar transport 20): is active in, IBA | located in, ISS; IEA
- IFT57 (intraflagellar transport 57): located in, ISS
- KCNQ1 (potassium voltage-gated channel subfamily Q member 1): is active in, IEA
- NPHP3 (nephrocystin 3): is active in, IBA | located in, IEA
- SPACA9 (sperm acrosome associated 9): is active in, IEA

Genes annotated directly: located in, IEA (11):
IFT52, MOK, TTBK2, NEK8, NPHP4, IFT54, ODAD2, USH1G, TULP3, PRKACA, PRKAR2B

Genes annotated directly: is active in, IBA (5):
CFAP144 CFAP36 CFAP418 IFT56 IFT88
